Organism: Homo sapiens
Source: Harmonizome dataset GeneRIF Biological Term Annotations
Set type: biological term
Association: gene-biological term associations from literature-supported statements describing functions of genes
Measurement: association by literature curation

Genes (149):
RETNLB, PTGS2, ENPP2, GATA1, THY1, FGF9, ANXA1, NLRC4, TGFB3, SCGB1A1, TLR1, CD163, TIMP2, SELPLG, TSLP, SFTPA1, VEGFA, GZMB, AOC3, ANGPTL4, CXCR3, PTAFR, TNFRSF11B, SLC67A1-AS, IL13,
THRA, IFNB1, FOXP3, PRDX2, ADRB2, HIF1A, MMP12, PDCD1, PLCB3, HBA1, LMAN1, CRYAB, PLAU, SPP1, PRF1, TPSG1, PDGFRB, F2RL2, FOXM1, SHH, CD274, F8, CD4, NPPB, EGFR,
GDF15, ADM, LGALS3, RARB, IL23A, FXYD5, SIRT1, MIR199A1, XRCC1, BRCA1, MIR101-1, AGER, SFTPC, IL17A, NAMPT, HAVCR2, TGFBR2, CXCR4, CCNT1, FASLG, MUC1, CCL19, AMOTL1, CADM1, NME9,
SFTPB, SRXN1, NKX2-1, NOS3, NR3C1, KRT10, PIK3CD, CLDN18, TNF, TLR3, A2M, HNRNPA2B1, HBB, LRP1, SSTR4, BSG, MRC1, PLAT, SCNN1A, NOX4, CTNNB1, CCR5, SFTPD, GPX2, TREM1,
RELA, TGFB1, L1CAM, CAV1, ACKR3, MMP1, PPARG, CFTR, CCR7, FLT3LG, AIMP1, IL33, PARK7, LGALS7, IL22, ITGA3, NFE2L2, CHRNA7, CXCL8, IL18, FOXO3, TGFBR1, PDE6G, POSTN, ATF6,
CXCL12, TXNRD2, CYP19A1, ACE, IL10, XBP1, TLR7, IFNA2, TSC2, MIR144, HGF, BPIFA1, SELE, CCR8, ATF4, HIF3A, IFNG, MMP2, FGL2, NFKB1, MMP13, CXCL10, BMP2, BECN1

Gene set: lungs
